Phenotype: Cellular metachromasia
Species: Homo sapiens
Database: Human Phenotype Ontology gene annotations
Description: Metachromasia (also known as metachromacy) is a characteristic color change which certain aniline dyes exhibit when bound to particular substances or when concentrated in solution. For example, the basic dye toluidine blue becomes distinctly pink when bound to cartilage matrix. In the sense used here, the metachromasia refers to a change in color not observed with normal tissues, anomalous staining with the cationic dyes toluidine blue O and Alcian blue resulting from excessive amounts of the polyanionic glycosaminoglycans.
Identifier: HP:0003653
Parent terms: is a Abnormality of mucopolysaccharide metabolism

Genes with this phenotype in their diseases (2):
- GNS (glucosamine (N-acetyl)-6-sulfatase): mucopolysaccharidosis type 3D (OMIM:252940)
- HGSNAT (heparan-alpha-glucosaminide N-acetyltransferase): mucopolysaccharidosis type 3C (OMIM:252930)
